Disease: Leber congenital amaurosis 9
Species: Danio rerio
Database: Alliance of Genome Resources disease annotations
Description: A Leber congenital amaurosis that has material basis in mutation in the NMNAT1 gene on chromosome 1p36.
Identifier: DOID:0110005
Synonyms: amaurosis congenita of Leber, type 9; LCA9; Leber congenital amaurosis, type 9
Parent terms: is a autosomal recessive disease; is a Leber congenital amaurosis
Evidence codes: IEA electronic annotation

Associated genes (1):
- nmnat1 (nicotinamide nucleotide adenylyltransferase 1): implicated via orthology, IEA based on NMNAT1 (Hsa), Nmnat1 (Mmu)
